# LMO1 (LIM domain only 1)

Organism: Homo sapiens
Source: RegNetwork

Targets (6):
TAL1 NHLH1 GATA3 TAL2 LDB1 LYL1
